# Citronellol

Organism: Homo sapiens
Source: DSigDB
Evidence: PubChem bioassay activity

Targets (1):
- ALOX15 (arachidonate 15-lipoxygenase): Potency 7.9433 uM
